Organism: Homo sapiens
Source: Harmonizome dataset TargetScan Predicted Nonconserved microRNA Targets
Set type: microRNA
Association: target gene-microRNA associations predicted using nonconserved miRNA seed sequences
Measurement: association by computational motif search

Genes (175):
TRMT6, SEM1, CADPS, ZNF548, TRHDE, ATAD2, KIAA0040, LOC100506422, LAMC2, PLCXD3, CEP97, WDR41, RPS6KA6, NAALADL1, GBE1, TMEM212, DNAH8, ALG13, SLC1A3, NFYA, MTHFD2, VPS13C, ADAMTS13, ROR1, ACSL6,
SPSB4, GABRA5, TLR4, STRA6, SLC35F3, SLC25A13, STYXL2, EI24, PPIL3, MFN2, RUNX3, SLC7A14, PIGU, ZNF469, TCHH, RAB39B, AGTR2, TASP1, ARPC1B, TCEA1, ABCE1, USP13, C6, MACF1, CTC1,
DCUN1D4, SLC22A7, TRIB1, PLA2G4E, AP1M1, PHLDA3, WDR91, COX15, SNAP91, TMEM97, SNTB2, ITGAV, PRP4K, LGI2, MFAP3L, ARL17A, SLC2A10, KSR2, USH2A, ARHGAP22, MAN2A1, TLE3, LRTM2, YAF2, CLU,
RUFY2, USP9Y, SEC14L3, HNRNPA1, PRDM10, TCTA, MTMR2, TAF4B, SUSD5, RGPD3, ZNF84, ABCC1, TWNK, DNAJC11, C19orf25, CAB39L, GATC, MAMDC2, ARMC2, THAP3, KLHL32, CLIP1, VSIG10, ZNF561-AS1, TOMM20L,
KCNN1, INSYN2B, SPPL3, LAT2, NOTCH1, COL11A1, KCNH7, IL15, FAM162A, SBNO1, RPL34, GYS2, RGPD5, CCDC85A, GCC2, RGPD6, RGPD8, OR51E2, MEGF6, SSRP1, MAP9, ZNF791, JAK1, BTN3A1, SNX9,
LDHA, LIMK1, DCAF10, GPRASP1, SUGP2, CHRNB2, NHLRC2, RGPD4, CHST7, API5, SETBP1, ZDHHC15, KBTBD8, TIMM13, KPNA4, TDRD6, C8orf44-SGK3, SGK3, STEAP2, CCNY, SP100, OR4N4, SUDS3, ANKS1B, PABIR2,
B3GLCT, TCEAL8, RABGEF1, CFAP161, SLC2A1, PAIP1, MET, ACBD5, TMEM106C, GLRA2, RAG1, GNRHR, KLHDC7B, NAP1L1, METTL6, RORB, TM9SF1, MTRR, SKIDA1, POLE3, DDX10, CDC37L1, SRSF12, FBXL17, TSPAN13

Gene set: hsa-miR-1263
microRNA 1263. microRNAs (miRNAs) are short (20-24 nt) non-coding RNAs that are involved in post-transcriptional regulation of gene expression in multicellular organisms by affecting both the stability and translation of mRNAs. miRNAs are transcribed by RNA polymerase II as part of capped and polyadenylated primary transcripts (pri-miRNAs) that can be either protein-coding or non-coding. The primary transcript is cleaved by the Drosha ribonuclease III enzyme to produce an approximately 70-nt stem-loop precursor miRNA (pre-miRNA), which is further cleaved by the cytoplasmic Dicer ribonuclease to generate the mature miRNA and antisense miRNA star (miRNA*) products. The mature miRNA is incorporated into a RNA-induced silencing complex (RISC), which recognizes target mRNAs through imperfect base pairing with the miRNA and most commonly results in translational inhibition or destabilization of the target mRNA. The RefSeq represents the predicted microRNA stem-loop. [provided by RefSeq, Sep 2009] (NCBI Entrez Gene Database, 100302148)
Link: http://www.targetscan.org/cgi-bin/targetscan/vert_70/targetscan.cgi?mirg=hsa-miR-1263
